PEG3 (paternally expressed 3)
Homo sapiens, ChEA3 tissue library, endocrine glands

Content: genes co-expressed with the factor in samples of this tissue

Co-expressed genes (300):
NRK, PAPSS2, HMGCR, MSMO1, HMGCS1, SOAT1, FBN2, IDH1, IDI1, LDLR, MOB4, RDX, GRAMD1B, TCAF1, ADGRL3, DHCR24, BTBD3, GNRHR, DPP10, FDX1, SH3BP5, SLC26A2, HSPD1, FOXO4, SQLE,
SULT2A1, PTPRH, MBL2, CYP11A1, LYVE1, CYP51A1, DUSP16, MC2R, GALC, FBXO10, TGFBR3, CD83, MAP3K15, ALDH3A2, EPB41L1, PGRMC1, NR5A1, ZNF117, SCAP, SC5D, ASB4, JAKMIP2, SLC23A2, SLC46A3, GSTA4,
FREM2, ROBO1, PLB1, BBS2, HSD17B11, ALAS1, HPGD, GNS, MCFD2, ACACA, EHD3, IGF2, SLC16A9, RP11-446H18.1, HSPA9, DHCR7, ZNF189, RBBP7, HS2ST1, HSPE1-MOB4, CYB5B, CYP17A1, AC007395.4, ASTN1, VCAM1,
ENPP3, SLC6A5, PRKAR2B, FDFT1, KLHL13, FAM222A, PLAGL1, ITGA8, PPP2R1A, ERV3-1, FREM1, HSPE1P20, PHF10, TMEM97, CHSY1, CPEB4, STAR, RP11-815D16.1, ZNF275, PPM1E, CYP21A2, GK, OXR1, EXTL2, ATRNL1,
AOC3, TMEM26, PAK5, CYP21A1P, MGARP, DNAJC6, IMMT, SEMA6A, CD46, CDK8, AS3MT, TMEM47, ZNF711, RFX6, FBXL7, NPR3, MRAS, COL6A4P1, GSTA1, HSPE1P3, GPRC6A, FGG, FRMD5, SLC8A1, GPR149,
SLC1A2, ALPK3, REPS2, NPTX2, CILK1, RP11-537H15.4, SYP, ACSM3, CIMIP2B, FGF9, DLC1, TRUB1, NPTX1, AKAP7, MTATP6P16, ACAT2, XYLT1, ANKRD46, TSPAN12, ZNF616, MAGEL2, SCARB1, PRKACA, PEX3, SH3PXD2B,
RPRD1A, ZDBF2, BSN, CDKN1C, SERPINA5, SPARC, SYAP1, MSH6, TMEM63C, SEC63, RAB18, CRHBP, ELOVL6, CLCN3, PLBD2, PLAAT5, ABCA5, SLC35D1, BLOC1S5-TXNDC5, HOXA5, IGSF11, NRCAM, DNER, LYZL2, ADAMTS19,
BRCC3P1, MTND4P12, HADHB, CYP3A7, VAT1L, ASB13, LSS, RNFT1P2, KCNT1, DHX32, RWDD4, ALDH1A2, DLD, PEG10, PPP1R9A, AK3, SRXN1, FADS2, PTP4A1, RNF144A, MAPK4, C2CD2, PDK1, GASK1B, ST3GAL4,
NAALAD2, B4GALT5, UROC1, SEPTIN6, GDF2, UBFD1, TRIM24, SCCPDH, COL15A1, MCF2, NIPSNAP3A, DLGAP1, PON2, IBTK, TMEM41A, BMP6, HACD3, QPRT, SMARCA1, IGDCC4, RGN, NDRG4, CPN2, DDX3Y, GALNT1,
HEPH, PIRT, COX15, RHOBTB3, SLC16A2, SIMC1, CIDEB, MINPP1, PITRM1, SLC26A1, GRIA2, CH507-42P11.8, LRRN3, LONP1, APOC3, FGB, GATA6, RPL23AP14, SMIM10L2B, PAH, FGA, ENO1P4, ELP1, SLC1A4, PRDX3,
MBNL3, AMBP, PRKCA, P3H2, APOA2, GC, ALB, GAREM1, FDPS, SLC2A12, LGR4, KCTD20, PDCD6IPP1, RAB39B, SERPINA4, ZFHX4, CDH20, HADHA, KCNA4, ERN1, HSDL2, CYP11B1, TMEM86A, MBTPS2, IREB2,
CEP85L, PTGFRN, CCDC69, SERPINA7, CTD-2104P17.1, AHSG, MYZAP, TSPAN18, GAS2, PCSK6, FDXR, DECR1, CHRNA7, MRAP, PDE6H, PLEKHB2, PNLIP, MASP1, SLC2A2, AGTR2, CYYR1, ITGA1, ELOVL5, GRK5, PLCL2
